# F2RL1 (F2R like trypsin receptor 1)

Organism: Homo sapiens
Source: TransmiR v3, ChIP-seq

Level 2: binding at a promoter supported by high-throughput data (2):
- hsa-mir-4461
- hsa-mir-4485
